Organism: Drosophila melanogaster
Source: Alliance of Genome Resources disease annotations
Evidence codes: IEA electronic annotation

Associated genes (31):
- p38b (p38b MAP kinase): implicated via orthology, IEA based on Mapk14 (Rno)
- Fak (Focal adhesion kinase): implicated via orthology, IEA based on Ptk2b (Rno)
- Myc (Myc): implicated via orthology, IEA based on Myc (Rno)
- CG7497 (uncharacterized protein): implicated via orthology, IEA based on Ptger4 (Rno)
- Dh31-R (Diuretic hormone 31 Receptor): implicated via orthology, IEA based on CALCR (Hsa)
- emc (extra macrochaetae): implicated via orthology, IEA based on Id4 (Mmu)
- NFAT (NFAT nuclear factor): marker via orthology, IEA based on Nfatc1 (Rno)
- beta'COP (Coat Protein (coatomer) beta'): implicated via orthology, IEA based on COPB2 (Hsa)
- dpp (decapentaplegic): marker via orthology, IEA based on Bmp2 (Rno) | implicated via orthology, IEA based on BMP2 (Hsa)
- Fim (Fimbrin): implicated via orthology, IEA based on Pls3 (Mmu)
- Acer (Angiotensin-converting enzyme-related): implicated via orthology, IEA based on Ace (Rno)
- Sirt1 (Sirtuin 1): implicated via orthology, IEA based on Sirt1 (Rno)
- eg (eagle): implicated via orthology, IEA based on ESR1 (Hsa)
- Hr96 (Hormone receptor-like in 96): implicated via orthology, IEA based on VDR (Hsa), Vdr (Mmu)
- arr (arrow): marker via orthology, IEA based on Lrp5 (Rno) | implicated via orthology, IEA based on LRP5 (Hsa), lrp5 (Dre)
- p38a (p38a MAP kinase): implicated via orthology, IEA based on Mapk14 (Rno)
- spo (spook): implicated via orthology, IEA based on CYP17A1 (Hsa)
- Cyp4ad1 (Cytochrome P450 4ad1): implicated via orthology, IEA based on CYP19A1 (Hsa)
- Sod2 (Superoxide dismutase 2 (Mn)): implicated via orthology, IEA based on SOD2 (Hsa)
- pll (pelle): implicated via orthology, IEA based on Irak3 (Mmu)
- InR (Insulin-like receptor): implicated via orthology, IEA based on IGF1R (Hsa)
- Cyp312a1 (Cytochrome P450 312a1): implicated via orthology, IEA based on CYP19A1 (Hsa)
- GlyT (Glycine transporter): implicated via orthology, IEA based on SLC6A14 (Hsa)
- Ance (Angiotensin converting enzyme): implicated via orthology, IEA based on Ace (Rno)
- sima (similar): implicated via orthology, IEA based on Hif1a (Rno)
- PCNA (Proliferating cell nuclear antigen): marker via orthology, IEA based on Pcna (Rno)
- VhaSFD (Vacuolar H[+]-ATPase SFD subunit): implicated via orthology, IEA based on atp6v1h (Dre)
- FoxL1 (Forkhead box L1): implicated via orthology, IEA based on foxl1 (Dre)
- hec (hector): implicated via orthology, IEA based on CALCR (Hsa)
- PCNA2 (Proliferating cell nuclear antigen 2): marker via orthology, IEA based on Pcna (Rno)
- chico (chico): marker via orthology, IEA based on Irs1 (Rno), Irs2 (Rno)

Further genes annotated to more specific terms (4):
CG10939 CG4313 Mmp2 Tre1

Disease: osteoporosis
A bone resorption disease characterized by decreased density of normally mineralized bone which results in the thinning of bone tissue and decreased mechanical strength.
Identifier: DOID:11476
Synonyms: age-related bone loss; age-related bone losses; age-related osteoporoses; age related osteoporosis; involutional osteoporosis; Osteoporoses
Parent terms: is a bone resorption disease; is a Metabolic Bone Diseases; is a Diseases of the Aged
Child terms with annotated genes: hypophosphatemic nephrolithiasis/osteoporosis (1); Winchester syndrome (1); idiopathic juvenile osteoporosis (3)
